GOBP_DETERMINATION_OF_ADULT_LIFESPAN
Homo sapiens, MSigDB 2026.2.Hs, GO biological process

determination of adult lifespan

Exact source: GO:0008340

Members (6):
COQ7, TP53, BBC3, LRRK2, MSH6, SIRT6
